# regulation of proteasome assembly

Organism: Xenopus tropicalis
Source: Gene Ontology annotations
Aspect: biological process
Evidence codes: IBA biological aspect of ancestor; IEA electronic annotation

Any process that modulates the rate, frequency, or extent of the aggregation, arrangement and bonding together of a mature, active proteasome complex.

Genes annotated directly (1):
- ublcp1 (ubiquitin like domain containing CTD phosphatase 1): acts upstream of or within, IEA | involved in, IBA

Identifier: GO:0090364
Parent terms: is a regulation of protein-containing complex assembly
Regulates: regulates proteasome assembly
